Set: endocrine system disease
Species: Homo sapiens
Database: Harmonizome dataset GWASdb SNP-Disease Associations
Description: A disease of anatomical entity that is located_in endocrine glands which secretes a type of hormone directly into the bloodstream to regulate the body. (Human Disease Ontology, DOID_28)
Link: http://jjwanglab.org/gwasdb/gwasdb2/gwasdb2/go_trait/DOID:28
Set type: disease
Association: gene-disease associations by manual GWAS curation
Measurement: genetic association by data aggregation from genome-wide association and other genetic association studies

Genes (229):
PDE8B DIO1 PDE10A ZKSCAN5 FGF7 CYP19A1 PRDM11 ZNF789 ZNF655 CPSF4 LHX3 ABO ADAM32 C1QTNF6 TSHR NFIA TSBP1 MORC4 CLDN2 ZCWPW1 PVRIG INSR MPDU1 TMEM196 SENP3
CAPZB SULT2A1 SLAMF6 ZBED8L NRG1 ATP5MF PTCD1 MYO16 CUBN CYP3A5 ARPC1A HACE1 GLIS3 HLA-J LPCAT2 TCF19 CCHCR1 ABCF1 MUC22 FCRL3 CFHR3 ZMIZ1 SH2B3 ITPR3 ATXN2
TMPRSS15 MCM7 TRIM4 ADAM23 CEP43 TAP2 CRX MOG NAA25 CEP128 HECTD4 VAV3 PILRB DDX39B PTPN11 CNTNAP2 TG REEP3 FCRL1 GRM5 MICOS10 CNTNAP5 GYS1 CYP2C8 ALCAM
RAC2 TNF NUP62 IL1R2 OLA1 SYNE3 NELFE SLA GLDN CES1 FBXO15 ADGB RNASET2 TIMM21 SHQ1 CD5L HLA-B PTPRT BACH2 NR6A1 HLA-DQA1 HLA-DQB1 MAST4 HSPA4L C6orf15
CCDC81 CACNB1 NCKAP5 TTC21A IFNGR1 FCRL2 CFB RECQL5 ARMC9 ZNF804B ASIC2 CTLA4 ZFPM1 KLF12 MTF1 SNRNP48 HCG22 LOC100506999 TSHZ2 SLC2A5 ANKRD62P1-PARP4P3 CYP2R1 INPP5B EPS15L1 HNRNPAB
CALD1 SLC14A2 PFKP ABCA4 PPP2R2C DNAH7 CLECL1 RAB20 FGD4 CALN1 POPDC1 UGT1A10 PRKCE SLC35F3 GRIN3A LACTB ZDHHC17 LRRC4C THSD4 PCDH15 RIMS1 TACC2 GNG2 SLC4A4 VAV1
ANK1 MED27 SNAP47 ZDHHC21 AGER BTNL2 LOC440040 HPS1 CHN2 HTR4 FOXE1 C22orf31 CFH GTF2F1 FKTN TASP1 VTI1A NDUFB9 IGF2BP3 RBP4 VMP1 RPH3A TTLL6 CEP152 SMIM23
TRIM15 PRKCH ARHGAP24 CCN4 STAC RTKN2 ANKRD26 EPAS1 WHRN MGST3 CASC15 YRDC IL2RA DOCK8 DLG2 ARHGEF10 KIRREL3 TOX2 DCBLD1 KLHL29 CHL1 IGF2BP1 URI1 CSMD3 OPCML
PHACTR1 DAAM1 RIN2 PRKCA FAM110B DKK2 TNNT3 CNTN4 SORL1 GPC5 ERICH1 CAMK1G ERCC5 SNTG1 CORO7 MACROD2 CACNA2D1 MAN1C1 KALRN UPK1B RNF144A AMPH HCG9 CIPC ACSF3
IRF2BPL LEMD2 CLEC16A GABBR1
